Relations of Homo sapiens NCDN in MSigDB transcription factor motif sets, through Pathway Commons

NCDN has its expression controlled by AR; ATF3; BACH1; BACH2; CEBPA; CREB1; EBF2; ESRRA; FOXA1; FOXA2; FOXD1; FOXD3; FOXF2; FOXJ1; FOXJ2; FOXM1; FOXO4; FOXQ1; GATA1; GATA2; GATA3; GTF2A1; GTF2A2; HAND1; HNF1A.
NCDN has its expression controlled by HNF4A; ITGAL; JUN; LEF1; LMO2; MAZ; MECOM; MEIS1; MIF; MSX1; MYOD1; NFE2; NKX2-1; NR2F2; NR3C1; PAX4; PGR; PITX2; PPARA; REPIN1; RREB1; SF1; SMAD1; SPZ1; TCF3.
NCDN has its expression controlled by TCF4; TEF; TFAP4; TFCP2; TFDP1; VDR; YY1.